Transcription factor: LHX6 (LIM homeobox 6)
Species: Homo sapiens
Database: ChEA3, ARCHS4 co-expression library
Content: the 300 genes whose expression follows the factor's most closely across public RNA-seq samples

Co-expressed genes (300):
NXPH1, DLX5, DLX2, LHX8, GAD1, SLC32A1, DLX1, PDE1A, MLLT11, NRXN3, ARL4D, SP9, NAP1L3, ATAT1, DLX6, CRMP1, TUBB3, GRIA4, TAGLN3, PDZRN4, RTN1, NKX2-1, JPT1, FNBP1L, PROKR2,
NREP, RTN3, ZNF783, DPYSL5, SOX11, GSTA4, ACTL6B, INA, MAP2, GALNT14, USP9YP8, SOX6, GNG2, NPY2R, RBFOX2, MACROH2A2, ZNF536, SVOP, ARX, PAFAH1B3, VSTM2A, FXYD6, TUBA1A, USP11, PJA1,
YWHAQ, SLC6A1, FEZ1, KLHL7, TUBB2A, TUBB2B, TERF2IP, TOX, CAVIN4, PFN2, MAGED4, MAGED4B, PCDHB2, GRIA1, REEP1, ZC2HC1A, BLCAP, PAK5, CDK5R1, PNMA1, CSNK2A1, SOX4, TRIM36, RAB3A, STXBP1,
ATP6V0A1, CEP170, RUFY3, CLASP2, MAPK10, NOL4, RUSC2, SSBP2, WASF1, HTATSF1, MAGEL2, HSDL1, MPP2, TCF4, ITFG1, DBN1, KLC1, PKIA, EPHA4, ANKRD46, CTNNA2, STMN1, PNMA8A, APBB1, APC,
FOXG1, ST8SIA2, NGRN, PPP2R1A, GDAP1L1, ATXN7L3B, LANCL1, SYTL5, AFF2, CRB1, GRIP2, DLGAP1, EPHA5, SERINC1, PLS3, CD200, GABRA2, MAPK8, TMEM35A, MARCHF6, KIFAP3, PLPPR2, RUNX1T1, SLC16A14, LY6H,
CSRNP3, KIF3C, NOL4L, HDAC2, TRIM2, GDAP1, POU3F4, MPPED1, MAPRE3, NUDT11, BTF3L4, PCBP4, NMNAT2, ACTR1A, DCX, EIF4G2, KCNC2, DCLK2, WDR47, PIK3R3, GRIN2B, MAGED1, NXPH2, KIF5A, SFTA3,
LRFN5, ATL1, ELAVL2, ST6GAL1, HPCAL4, CACFD1, CXADR, PNMA2, CELF3, B4GALNT1, PCDHA2, TUBB, ADD2, PRKCZ, SYBU, TRO, NEGR1, DLL1, NECAP1, KDM5B, TSC22D1, PAPSS1, BRD3, HDAC9, TPGS2,
NSG1, NDRG4, CCDC88A, ENO2, FAM110B, ZSCAN9, TMEM169, CELF1, KBTBD6, TMEM59L, CLIP3, LRFN2, NDUFA5, NUDT10, CEP170P1, AASDHPPT, DYNC1I2, ELOVL4, DTD1, ATCAY, GPHN, KIDINS220, LRRC40, PGAP1, FUT9,
EPHA3, GNG3, PODXL2, BEX4, MTSS1, HSF2, RCN2, CSDC2, DPF1, MAP1A, GRIA3, ACTG1P11, ACTG1P2, TMEM131L, MEF2C, NRSN2, RBM18, ZNF821, NALCN, WSB1, LRRC7, SYT1, TMEM198, GPR19, PDE2A,
OPCML, DHPS, CAMKV, PLXNA4, TULP4, NOL11, CCNJ, NAPB, TCAF1P1, UBQLN2, RAB1A, ELAVL4, CCP110, PREPL, KLC2, KCTD13, SLITRK3, OR2H5P, CDH2, RAI2, EXOC5, SLITRK1, TUBB4AP1, CCDC112, REM2,
GRIK3, MTCL3, HSBP1, RGS7BP, DNAJC6, EID1, PCDHA6, VEZT, ABI2, OLA1, KLHDC3, ADGRF5P1, CHRNB2, CAPRIN1, IP6K2, GBX1, SEPTIN5, ZNF708, KLHL9, ANGPT2, ATP6V0E2, PRRT2, SCN3B, SULT1A3, CACNG3,
BTBD8, TTC3, CDH8, SPIN1, RIMS4, OLFM1, RBM4B, CEND1, AMPH, HMGN1, PTPN5, ZCCHC12, DCTN1, ATP6V1A, ACOT7, PPFIA2, MRFAP1L1, AKAP6, ERV3-1, STMN4, SULT4A1, MYT1L, ZNF292, MOAP1, VAMP2
